Organism: Homo sapiens
Source: miEAA, miRBase Seed family mature

microRNAs (2):
hsa-miR-3922-3p, hsa-miR-3176

microRNA set: CUGGCCU
